Gene set: PMC2263127-pone.0001816.s002.xls-Terms With Genes Androgen Up De-Title
Species: Homo sapiens
Database: Enrichr library Rummagene signatures
Study: PMC2263127
Set type: gene sets mined from supplementary tables of open-access papers
Resource: https://rummagene.com/

Labelled up (245):
MICAL1, STK39, SRP19, FKBP5, DDAH1, NFIB, EIF2S1, HAPSTR1, MSX1, PDLIM5, RAMACL, USP10, SOAT1, ISCA1, SLC30A5, AGTRAP, LMAN1, CDC37L1, LIFR, TPD52, UAP1, ATAD2, KDM4A, TMEM268, MPZL1,
PMEPA1, APOD, CERS6, ATMIN, FAM177A1, ZBTB10, GTF2E2, MTARC1, EIF3I, SLAIN2, SELENOS, FGFRL1, SAT1, XPNPEP1, AP1G1, HERC3, PITRM1, SEC63, YWHAZ, RAB4A, PTPN9, C4A, EGFR, GHR, FYRD1,
RAB3IP, IQGAP2, UTP14C, ELL2, UBE2G1, SLC43A1, NHERF2, TNFAIP8, TMED10, OSBP, AFF4, MKLN1, FADS2, BTG1, CLU, PGM2, MTMR9, HSD17B4, TP53BP2, ELOVL5, MGAT2, SPDEF, HEBP2, DNAJA2, PPFIBP2,
ABHD2, GDF15, KIF2C, ARID5B, MBOAT2, TJP1, SLC22A3, APPBP2, LRIG1, DOCK7, HOMER2, TM9SF3, DHX36, NDFIP2, DUSP3, PAK1IP1, DHCR24, LUC7L2, MRPL20, PTPRM, ANKRD27, SMN2, STYX, GOSR1, SLC25A37,
KDELR2, PACSIN2, TRADD, PGA3, JMJD1C, PGM3, SSR3, SELENOK, FAM219B, GSPT1, RPS6KA2, OCRL, RBM3, GSR, GLUD2, DUSP10, TFB2M, SMS, PPP1CB, UBE2R2, SELENOP, PKIB, PGA5, CARMIL1, PLPP5,
UBE2J1, TBL1X, GOLPH3, WWP1, NCAPD3, DNM1L, STK40, GFM1, ESRP2, SPCS3, SMN1, NDRG1, MANF, MPC2, SASH1, CMTM3, BDH1, SMAD4, GTF3C6, MUTYH, CKMT1A, SEC31A, ABCA5, RHOB, ZFHX3,
ELOVL7, CIB1, ADAMTS1, LAMA3, POLD4, GTF2H3, GBA2, GLO1, ADPRM, MAP7D1, SLC7A6, PNKD, ARMCX3, G3BP2, KCNN2, USP38, EXTL2, TUT7, COPS7A, PGA4, BTAF1, ACSL3, RAMAC, KMT5A, PACS1,
TSC22D1, RNF41, EHF, CANT1, TRAPPC3, HMGCR, KLF4, SNAPC5, ATP2B4, HSPA13, MLEC, SEC24A, DNAJB9, ARF1, PSD3, SNTB2, C4B, AKAP1, AMD1, UTP14A, MAPKAP1, NFKBIA, TICAM2, PRXL2C, ZNF532,
XBP1, XPC, ACACA, GLUD1, CPXM2, VEGFA, ENAH, GCSH, PLEKHB2, GNA12, ADAM9, SLC39A10, THYN1, HID1, ATP6V0B, ARFIP1, CD2AP, GBF1, MCCC2, CNPY2, IGF2R, SLC33A1, RNF14, STK17B, LPAR3,
ODC1, LRP2BP, THRAP3, SPCS2, CDK2AP2, TARS1, DNAJC3, CHPT1, SNAP25, ANKH, C4B_2, STX5, CKMT1B, INTS10, NKX3-1, MYO5C, DEFB1, MAPK6, TBL1Y, EDC3
